# symmetric

Organism: Homo sapiens
Source: Harmonizome dataset GeneRIF Biological Term Annotations
Set type: biological term
Association: gene-biological term associations from literature-supported statements describing functions of genes
Measurement: association by literature curation

Genes (37):
AKT1, APP, BAK1, BAX, CCNL1, CHTOP, COL2A1, CSF1R, CSNK2A1, CSNK2B, FGF10, FGFR2, GATA3, GJB2, GJB4, GRPEL1, HSPB1, HSPB6, INSM1, KCNK4, MAD1L1, MAD2L1, MAG, MAPT, MECP2,
MSH2, MSH6, PPP4C, PRMT5, PRMT7, RAB7A, RPLP2, S100A12, SMN1, SMNDC1, TLE4, WFS1
